Organism: Caenorhabditis elegans
Source: Gene Ontology annotations
Aspect: biological process
Evidence codes: IEA electronic annotation; IMP mutant phenotype

Genes annotated directly (3):
- mboa-6 (Lysophospholipid acyltransferase 5): involved in, IMP PMID:18782225
- pssy-1: involved in, IEA
- pssy-2: involved in, IEA

GO term: phosphatidylserine biosynthetic process
The chemical reactions and pathways resulting in the formation of phosphatidylserines, any of a class of glycerophospholipids in which the phosphatidyl group is esterified to the hydroxyl group of L-serine.
Identifier: GO:0006659
Synonyms: phosphatidylserine anabolism; phosphatidylserine biosynthesis; phosphatidylserine formation; phosphatidylserine synthesis
Parent terms: is a phosphatidylserine metabolic process; is a modified amino acid biosynthetic process; is a glycerophospholipid biosynthetic process
